Organism: Caenorhabditis elegans
Source: WormBase phenotype annotations

Genes whose perturbation gives this phenotype (5):
- gas-1 (putative NADH dehydrogenase): (allele) WBPaper00002037
- gas-2: (allele) WBPaper00002037
- unc-1 (Band 7 domain-containing protein;Protein unc-1): (allele) WBPaper00002037; (allele) WBPaper00028438
- unc-79 (Uncoordinated protein 79): (allele) WBPaper00002037
- unc-80 (Protein unc-80): (allele) WBPaper00002037

Phenotype: diethyl ether hypersensitive
Animals respond to the anesthetic ether at lower concentrations or shorter response times than control animals.
Identifier: WBPhenotype:0001610
Parent terms: is a anesthetic hypersensitive; is a chemical hypersensitive
